Organism: Homo sapiens
Source: ChEA3 tissue library, innate immunity
Content: genes co-expressed with the factor in samples of this tissue

Co-expressed genes (300):
CELF3 LL22NC03-22A12.12 C1QL1 RP1-298M8.1 RP11-245G13.1 CH17-60O17.1 SLC20A1P2 IGLJ6 NNAT RP11-38O14.6 IGHV3-35 ADGRA1 LY6H REEP2 ADAMTS7 EFS CH17-212P11.8 AC136616.3 RP11-1094M14.1 SEPTIN5 CSDC2 CAMK2N2 DUSP26 SLIT1 DKK3
PIANP CTB-79E8.3 CNIH2 TMEM59L SLC22A17 PCBP4 SORCS2 HSBP1P2 RP11-486E2.1 CHPF CNTFR NACAD TSPAN11 SPEG MDFI LRRC4B FAM171A2 B3GAT1 NLGN2 CACNG7 RPL30P10 PALM BRSK1 ZSCAN18 SEMA5B
SOX2 IGKV1D-35 RP11-312A15.1 PLCG1 MGAT5B IGLV3-6 TUBB2A DDR1 CEND1 GLDC SAMD14 MAGED1 DCHS1 CACNG5 RP11-414H17.2 CORO2B PES1P1 ARHGAP33 TTYH1 TLX3 FBLL1 CLEC18B ASB12 PCSK1N ATP6V1G2
DBNDD1 ADGRB2 APC2 GNG3 PCDHGC4 CHST10 B4GALNT4 ZNF853 GAL3ST3 DTX3 MAGED4 CACNG4 METTL8P1 HMGN2P9 NKAIN1 RGMA IGHVII-60-1 SCRT1 MAGEL2 ADGRL1 GAREM2 MAPK8IP1 APBB1 SBK1 GRIK5
TEAD2 L1CAM ECE1 IRX2-DT SEMA4G CDH4 MOXD1 GOLGA2P7 DOK4 FAM131B RND2 ADGRG1 STMN3 EFNB1 CHST1 SH3BP4 SALL2 UBE2QL1 PTK7 TMEM108 JPH4 SHC2 MRC2 CADM4 JTBP1
PXDNL MTSS2 SGCE SDC3 PDZD4 LRRC55 BRME1 DAB2IP RAB39B CTXN1 ARHGEF4 FKBP10 ATAT1 PLEKHG5 MEX3A CASKIN1 RGS11 MAPT BRSK2 RP5-1187M17.10 GDF10 PTPN5 NKAIN4 NRBP2 GDAP1L1
GPSM1 ELFN1 CSPG5 CALY MLLT11 SEPTIN3 DAG1 MATCAP1 DPYSL5 ITGB4 C1QBPP1 PSRC1 PLXNB3 LINGO1 MARCHF4 IGKV1OR2-3 LLGL1 ISLR2 KIF1A CLSTN3 EFNB3 BOC ZNF423 SEMA6C GNAO1
PODXL2 APBA2 DPYSL4 TRO SEMA6D PCDHGB6 ABCA3 PTPRF AEBP1 CADM3 IGHV3-42 IGLON5 NRXN2 SCRT2 APLP1 RP11-400G3.3 MEIS3 CELSR2 TAGLN3 NFIX LYPD1 TRIM67 TFAP2B ATP1A3 CELSR3
WSCD1 RAB6B PSD SOX12 LMX1B IFT140 KCNIP1 SMIM10L2A SNCAIP LDOC1 ATCAY SLAIN1 MAGED4B SV2A FBXL16 B4GALT2 CALB2 KCNQ2 OLFM1 P3H4 AGAP2 CRMP1 TMEM151B GDI1 C14orf132
SMO RAB11FIP3 SMIM10L2B PTPRN2 FMN2 SLC26A10P KRT16P4 AUTS2 RP5-1052M9.1 ADD1 SPOCK2 BAIAP3 DISP3 B4GAT1 NFATC4 RAB3A TSPAN7 MCF2L NYAP1 SYT11 STMN4 SOX21 TLCD3B POU3F3 RPSAP38
PLAT ATN1 NPR2 TUBB3 MAST1 CTC-498M16.3 VAT1L IGFBP2 RUNDC3A LHFPL4 CELF5 SYT13 MATN3 GLI2 TSPAN18 CRIP2 CLIP3 PCGF2 ERBB2 NFASC RNF157 ZIC4 IGKV1D-8 CTIF FBXL7
KIF3C TMEM8B TCF3 DNER PRR36 CLSTN1 NDRG4 PSD2 SLC10A4 ABAT MAPK4 CTC-507E12.1 CACNA1H JAM2 TMEM178A KCNJ4 ADCYAP1 NCAN NSG2 DNALI1 ST8SIA2 TSNAXIP1 LARP1P1 LTBP3 ANTXR1

Transcription factor: ZSCAN1 (zinc finger and SCAN domain containing 1)
